Transcription factor: ZNF10 (zinc finger protein 10)
Species: Homo sapiens
Database: ChEA3 tissue library, endocrine glands
Content: genes co-expressed with the factor in samples of this tissue

Co-expressed genes (300):
ZMAT1, ACP6, PAN2, POGZ, RAPGEF3, DDX5, AMY2B, SLC25A27, PNISR, SLC25A29, JMJD7-PLA2G4B, ZSCAN18, NT5C2, MYO15B, RSRP1, GOLGA8B, PABPC1L, GLCCI1, KRT18P13, NKX2-1, DMTF1, LENG8, DDX17, VEGFA, PLXNB1,
HNRNPH1, ZNF84, CDK5RAP3, EPM2AIP1, GPRASP1, ZNF532, CCDC57, DCAF8, SNX1, GOLGA8N, ENPP7P11, ALS2CL, SRSF5, ZFP62, ENOSF1, HGSNAT, LUC7L2, SAT1, TDRP, GPCPD1, DOCK6, RNF146, PDE8B, RECQL5, TG,
ECHDC2, TIA1, AHSA2P, WASH5P, CCDC187, DOCK3, LRIG3, SRRM2, FHIP1B, PLEKHH1, BMP7, PILRB, NTRK2, RGL3, GOLGA8A, DUOXA1, MNMIP1, ARGLU1, MYLIP, TSHR, PAX8, PLA2G6, LUC7L3, COL4A3, SUGP2,
DPY19L2, ZNF300P1, MBD6, HIRA, BDH2, CHKA, CYTH1, FNBP4, RHPN1, GSTM2, MTERF4, ZNF334, CACNA1I, VAMP1, NLRP1, SNX5, RBM5, UBA7, STK36, ACIN1, OFD1, ASAH1, ATL2, KSR1, TARBP1,
SLC35E2B, NPIPB5, RCBTB2, C2CD5, ARHGEF17, MTHFR, RCOR3, SLC20A2, LRP5L, MYO5C, CMAHP, OBSL1, TTC14, NKTR, AKT2, HOOK2, PLXNA2, PLPP3, TRIB1, SULT1C2, FAM90A11, AC255361.1, ENDOU, ALG13, BNIP3P30,
WDR6, NPHP4, ARMCX2, SLFN11, SLCO2A1, GOLGA8J, TMEM243, HSD17B3, RUFY3, CFAP44, RIMKLB, IQCN, CFAP70, PARP8, UPF3A, PDIK1L, GS1-124K5.10, SFTA3, CPE, ERCC5, STMN3, PBX2, OLFML2A, ZNF767P, USP54,
LMO3, LRRC75B, LCN12, ST3GAL5, RP4-669P10.19, SETD5, ABAT, ID4, BOC, TMEM50B, SLC4A5, FAAH, DUOX1, ACSS1, ESAM, NPNT, CARNS1, NAV2, CLUHP3, UACA, CTBP2, KLHL3, CTNND1, RBM39, MAP3K1,
IKZF2, HHEX, RNF144B, RTEL1-TNFRSF6B, IFT172, HEG1, LUC7L, VSIG2, SPARCL1, TPT1, ENTREP1, CELSR2, PHC1, FBN3, FAM111A, ZNF606, GSAP, RORC, USP20, SH3BGRL2, PKMP3, DOP1A, ARVCF, CYTH2, CPVL,
KLKB1, PIGG, MUC15, MPZL3, PTPRM, WDR86, CTA-246H3.8, SPG11, PDIA3, KLHL14, MCF2L, AFF1, DRC11, EPS8L1, ABCA2, PNPLA7, APLP2, MSANTD2, SCN4B, CERS4, CREBZF, DAPK2, HSP90B1, SULF1, CPSF7,
RRBP1, RXRB, ESYT3, HSD17B4, RP11-57G22.1, ST3GAL1, PBX4, TSPOAP1, BHLHE41, RIOX2, ITIH5, PTPN21, MAT2A, OCLN, SNRNP70, APMAP, C16orf89, ERICH6B, PRSS50, FSCN2, MRPS18AP1, PAK1, KCNK5, ITSN2, TMEM198B,
CLK4, RP11-82K18.2, KIAA1217, RGS5, NEBL, RP11-439M15.1, PRDM2, DUSP1, TTLL3, RP11-206L10.2, LMBR1L, PODXL, SNED1, NHLRC3, IFT140, PRPSAP1, FBF1, MAGI1, MARF1, TRAK1, CAMKK1, SLC26A4, FOS, OSBPL7, SPTLC3,
IYD, EIF4G3, CUBN, RASSF4, RBM6, ATP4B, PARP6, SGIP1, STX16, PATZ1, REV1, ITGA9, PJVK, ST6GAL2, NPIPB3, PER3, VPS52, ACVR1, RP4-816N1.8, KCNC3, EPHB6, TMEM234, EPOR, NR4A1, PHF1
